Organism: Dictyostelium discoideum
Source: Gene Ontology annotations
Aspect: molecular function
Evidence codes: IBA biological aspect of ancestor; IEA electronic annotation

Genes annotated directly (3):
- DDB_G0272424 (GCN5-related N-acetyltransferase): enables, IEA; IBA
- DDB_G0276523 (membrane bound O-acyl transferase family protein): enables, IEA; IBA
- DDB_G0281283 (hypothetical protein): enables, IEA; IBA

Genes annotated directly: enables, IEA (60):
- argB (N-acetylglutamate kinase)
- cutA (fatty acid elongase 3-ketoacyl-CoA synthase)
- DDB_G0267512 (hypothetical protein)
- DDB_G0267658 (hypothetical protein)
- DDB_G0267880 (hypothetical protein)
- DDB_G0269588 (hypothetical protein)
- DDB_G0269628 (hypothetical protein)
- DDB_G0271268 (hypothetical protein)
- DDB_G0271470 (hypothetical protein)
- DDB_G0271544 (acetoacetyl-CoA thiolase)
- DDB_G0271854 (hypothetical protein)
- DDB_G0272769 (hypothetical protein)
- DDB_G0273331 (hypothetical protein)
- DDB_G0273859 (hypothetical protein)
- DDB_G0274269 (hypothetical protein)
- DDB_G0274339 (3-ketoacyl-CoA thiolase)
- DDB_G0274879 (hypothetical protein)
- DDB_G0274969 (phospholipid/glycerol acyltransferase)
- DDB_G0275993 (hypothetical protein)
- DDB_G0276117 (hypothetical protein)
- DDB_G0276955 (hypothetical protein)
- DDB_G0276957 (hypothetical protein)
- DDB_G0277117 (hypothetical protein)
- DDB_G0279719 (hypothetical protein)
- DDB_G0279851 (GCN5-related N-acetyltransferase)
- DDB_G0280265 (hypothetical protein)
- DDB_G0282197 (membrane bound O-acyl transferase family protein)
- DDB_G0283377 (hypothetical protein)
- DDB_G0283545 (hypothetical protein)
- DDB_G0284011 (hypothetical protein)
- DDB_G0285013 (hypothetical protein)
- DDB_G0285803 (hypothetical protein)
- DDB_G0285831 (hypothetical protein)
- DDB_G0286283 (hypothetical protein)
- DDB_G0286871 (hypothetical protein)
- DDB_G0287305 (hypothetical protein)
- DDB_G0287309 (hypothetical protein)
- DDB_G0288669 (hypothetical protein)
- DDB_G0288865 (hypothetical protein)
- DDB_G0288981 (hypothetical protein)
- DDB_G0289081 (hypothetical protein)
- DDB_G0289581 (GCN5-related N-acetyltransferase)
- DDB_G0290199 (hypothetical protein)
- DDB_G0290449 (GCN5-related N-acetyltransferase)
- DDB_G0291167 (hypothetical protein)
- DDB_G0291299 (hypothetical protein)
- DDB_G0292006 (GCN5-related N-acetyltransferase)
- DDB_G0292012 (hypothetical protein)
- DDB_G0293514 (hypothetical protein)
- DDB_G0295741 (hypothetical protein)
- dgat1 (diacylglycerol O-acyltransferase 1)
- dgat2 (diacylglycerol O-acyltransferase 2)
- elp3 (GCN5-related N-acetyltransferase)
- gcn5 (GCN5-related N-acetyltransferase)
- gna1 (glucosamine 6-phosphate N-acetyltransferase)
- nat10 (hypothetical protein)
- nat13 (GCN5-related N-acetyltransferase)
- nat5 (N-acetyltransferase 5)
- nat9 (N-acetyltransferase 9)
- natA (N-acetyltransferase complex subunit)

Genes annotated directly: enables, IBA (5):
DDB_G0275913, DDB_G0280825, DDB_G0288023, DDB_G0275507, DDB_G0291538

Further genes annotated to more specific terms (147):
eloA, DDB_G0289019, DDB_G0279051, pks24, DDB_G0270632, DDB_G0286315, DDB_G0286807, DDB_G0272012, sir2C, DDB_G0278681, DDB_G0293062, pks44, DDB_G0275159, mybW, DDB_G0291073, pks42, DDB_G0288693, pks33, bkdC, sir2B, DDB_G0291854, DDB_G0283039, DDB_G0275149, DDB_G0278749, DDB_G0277569,
DDB_G0280329, DDB_G0274739, pks29, DDB_G0279673, pks2, DDB_G0273557, DDB_G0284311, taf1, DDB_G0284097, DDB_G0267804, sptB, pks8, DDB_G0269402, DDB_G0277567, DDB_G0270558, DDB_G0275017, eco1, pks19, DDB_G0288863, DDB_G0270192, DDB_G0269374, DDB_G0275739, pks3, DDB_G0288341, DDB_G0267988,
DDB_G0286295, DDB_G0288509, pks9, DDB_G0288555, DDB_G0293930, DDB_G0277111, pks5, DDB_G0274251, pks31, DDB_G0276993, pks36, DDB_G0268350, odhB, DDB_G0273477, pks18, DDB_G0275591, pks6, DDB_G0279699, DDB_G0271066, DDB_G0292230, pks34, DDB_G0288965, DDB_G0277549, DDB_G0282155, DDB_G0271384,
DDB_G0279751, DDB_G0288503, pks28, med15, sir2A, pks16, DDB_G0287121, DDB_G0290977, sir2E, pks35, pdhC, DDB_G0284603, DDB_G0287107, crsA, DDB_G0285047, sre1, pks23, DDB_G0272194, DDB_G0284063, DDB_G0274669, DDB_G0267800, DDB_G0276719, pks40, DDB_G0275835, hemA,
DDB_G0275417, DDB_G0275097, DDB_G0276321, DDB_G0276337, DDB_G0267812, stlA, DDB_G0280845, pks38, pks14, pks17, pks39, hbx13, pks10, DDB_G0282411, DDB_G0293050, pks21, pks13, DDB_G0277495, DDB_G0291332, tra1, DDB_G0281289, sir2D, taz, DDB_G0280453, DDB_G0276997,
DDB_G0279395, pks22, stlB, DDB_G0278239, DDB_G0283499, pks25, pks7, DDB_G0288507, DDB_G0275189, sptA, DDB_G0287729, pigW, nmt, DDB_G0293612, DDB_G0270312, pks32, DDB_G0276017, DDB_G0275269, pks27, pks30, DDB_G0267828, pks41

GO term: acyltransferase activity, transferring groups other than amino-acyl groups
Catalysis of the transfer of an acyl group, other than amino-acyl, from one compound (donor) to another (acceptor).
Identifier: GO:0016747
Synonyms: transferase activity, transferring acyl groups other than amino-acyl groups
Parent terms: is a acyltransferase activity
Child terms with annotated genes: acetyl-CoA C-acyltransferase activity (2); fatty acid synthase activity (4); 3-oxoacyl-[acyl-carrier-protein] synthase activity (38); fatty-acyl-CoA synthase activity (2); fatty acid elongase activity (8); naringenin-chalcone synthase activity (2); acetyltransferase activity (110); palmitoyltransferase activity (17); acylglycerol O-acyltransferase activity (5); malonyltransferase activity (1); succinyltransferase activity (2); lipoyltransferase activity (1); myristoyltransferase activity (1); protein-cysteine S-acyltransferase activity (15); glucosaminyl-phosphatidylinositol O-acyltransferase activity (1); lipoyl(octanoyl) transferase activity (1); dihydrolipoamide branched chain acyltransferase activity (1); 1-acylglycerophosphocholine O-acyltransferase activity (1); long-chain-alcohol O-fatty-acyltransferase activity (1); retinol O-fatty-acyltransferase activity (2); sphingosine N-acyltransferase activity (1); tRNA N(6)-L-threonylcarbamoyladenine synthase activity (2); lysophospholipid acyltransferase activity (2); protein N-acyltransferase activity (67); NAD-dependent protein lysine deacylase activity (5)
